# embryonic/larval tracheal lateral trunk

Organism: Drosophila melanogaster
Source: Alliance of Genome Resources curated wild-type expression

Laterally located, embryonic/larval trachea that, like the dorsal trunk, runs the length of the larva from T1 to A8. It is much thinner than the dorsal trunk and follows a jagged path from segment to segment. There are two per larva, left and right.

Genes expressed here (10):
- apn (apnoia): (embryonic stage 16, RNA in situ) PMID:30645584; (embryonic stage 16, immunohistochemistry) PMID:30645584; 2 more
- Delta (delta): (embryonic stage, immunohistochemistry) PMID:8330521
- dnd (dead end): (embryonic stage 16, immunohistochemistry) PMID:17919535; (embryonic stage 13, immunohistochemistry) PMID:17919535; 3 more
- dysf (dysfusion): (embryonic stage 17, immunohistochemistry) PMID:12897136; (embryonic stage 16, immunohistochemistry) PMID:12897136
- elB (elbow B): (embryonic stage 12, RNA in situ) PMID:12117809; (embryonic stage 13, RNA in situ) PMID:12117809
- exp (expansion): (embryonic stage 13, RNA in situ) PMID:24973580; (embryonic stage 14, RNA in situ) PMID:24973580; 19 more
- kni (knirps): (embryonic stage 14, in situ reporter) PMID:12117809
- Mipp1 (Multiple inositol polyphosphate phosphatase 1): (embryonic stage 14, RNA in situ) PMID:26628373; (embryonic stage 15, immunohistochemistry) PMID:26628373; 4 more
- ND-ACP (NADH dehydrogenase (ubiquinone) acyl carrier protein): (embryonic stage 15, northern) PMID:10394906; (embryonic stage 17, northern) PMID:10394906; 1 more
- stan (starry night): (embryonic stage 14, immunohistochemistry) PMID:19146847; (embryonic stage 15, immunohistochemistry) PMID:19146847; 1 more

Identifier: FBbt:00000233
Synonyms: d and e branch; intersegmental commissure; larval lateral trunk; lateral longitudinal trunk; LT
Parent terms: is a embryonic/larval tracheal section; is a primary tracheal branch
